# MTF2 (metal response element binding transcription factor 2)

Organism: Homo sapiens
Source: ChEA3 tissue library, pancreas
Content: genes co-expressed with the factor in samples of this tissue

Co-expressed genes (300):
STMN1, NASP, NR2C1, UPF3B, PARD6G, CPAP, TUBA5P, S100A13, ZNF286A, NVL, NEK3, MNAT1, SEMA3D, ZCCHC9, TET1, SASS6, TFDP2, ADGRL3, EFNA4, GLMN, ITSN1, PRPF40A, RP11-392P7.1, YPEL1, PANK1,
FAM161A, CEP78, COL26A1, SUV39H2, SOX11, CBX2, SLC16A1, RP11-296O14.2, BDH2, TUBD1, SALL4, FSAF1, TGIF2, SYAP1, LIN28B, ZNF738, RCN2, SMTNL2, NSMCE4A, FSD1, VWCE, HAUS1, STARD6, UBE2Q2P2, BIN1,
PACC1, IGF2BP1, ZNF443, PRTG, TRIM24, DNAAF2, TYRO3, REST, HMGB1P11, ATAD5, CCDC68, RP1-27O5.3, FAM133B, FKBP3, C20orf96, HMGB1P5, RAB34, THOC1, MEX3A, ZNF232, ZNF567, VRK1, PPIL3, MIS18BP1, RBM34,
MAD2L2, C18orf54, FBXO22, ARID3B, CENPK, SP8, STK26, CENPE, HDIP1, THOC2, CHD1, TCERG1, KDM5B, TUBB2B, SETD4, OFD1, THSD7B, RPSAP13, NR6A1, COA1, TIMCC, CNIH4, SFR1, CCDC150, RPL5P4,
DPYSL5, RBMX2, ZNF714, CSPP1, DDAH2, RP11-114H23.3, PPIL4, GPC2, RP9P, C6orf118, SRSF7, CTSV, SLC6A16, TMEM170A, PURG, CCDC77, EXTL2, SBK1, QPRT, TRMT13, CCDC136, HIC2, ZRANB2, CFAP299, YPEL4,
FREM2, CTD-2110K23.1, ALDH7A1, ENO3, PPWD1, ZNF724, TIGAR, TTC6, CTD-2550O8.7, FGD6, GCSH, SPMIP5, RWDD3, AMOT, PLEKHA8, AMHR2, ZFP42, PTCD3, IGF2BP2, MAD2L1, CEP19, ZGRF1, NIPSNAP1, RPS6P25, MSL3,
CFAP298, TRA2A, TMSB10, EZH2, DCPH1, ACOT9, TRAPPC2, CAPZA1, EPHA4, LCTL, ABCD4, XRCC4, TMEM237, AK4, EXOSC8, FAM216A, IGDCC3, RPL17P50, CLNS1A, PRKX, YARS2, ARGLU1, CCDC138, GPS2P1, E2F5,
RMND1, TTF1, PRPF38B, IWS1, GEMIN2, HMGB1, GLDC, PMS1, NEK2, SRP54-AS1, APOE, MARCKSL1, ATG12, RP9, NUSAP1, SLF1, COL4A6, PARPBP, HMGN1, RNASEH1P1, HYCC1, RPGR, BPHL, CTPS2, SCNM1,
CDC123, THOC3, RPL23AP24, DCP2, C14orf39, SNRPD1, MRPS9, SNRNP40, SLX1B, ESF1, KIF20B, MITD1, IPO5P1, PBK, ZCCHC10, CEP83, SARNP, HELLS, SKA1, TUBB4A, MLLT11, MFAP2, CCDC150P1, RSPRY1, METTL17,
SRPK2, KPNA2, PLPPR3, ZNF764, RCOR2, RBBP4P1, CCDC28A-AS1, RTF1, CCDC190, GHR, BAMBI, NFYB, BID, AP000304.12, ATF7IP2, ARID3A, BARD1, GPR162, CCDC14, F2, C5, RAD51AP1, CCNB2, RP11-235G24.2, TAF1A,
DPH6, CKS2, COL4A5, AC104131.1, SIRT4, RBM8A, PRPF38A, U2SURP, PPP1R12A, TMSB4X, CASP8AP2, UBXN2A, RPL31P7, PRDX6, MYCL, PUM3, DRC11, MIS18A, RP4-765C7.2, CSRP2, UBE2E3, RP11-356M20.2, SGO1, CLDN19, AC093106.4,
DNAAF10, PIN4P1, ERCC8, FANCB, TEAD2, BRCA2, ACOX2, DDX55, NMT2, MACROH2A2, RPL5P18, PIERCE1, RP11-43D4.2, CEP76, TCF3, SINHCAF, SCUBE3, PABPN1, FBN3, TMEM200B, BAZ1A, RP11-288E14.2, MPHOSPH6, LAMA1, RBM41
